Organism: Homo sapiens
Source: Enrichr library Rare Diseases GeneRIF Gene Lists
Set type: genes associated with a disease
Resource: https://www.ncbi.nlm.nih.gov/gene/about-generif

Genes (9):
- ATP1A3 (ATPase Na+/K+ transporting subunit alpha 3)
- C9orf72 (C9orf72-SMCR8 complex subunit)
- CD40LG (CD40 ligand)
- CNTNAP2 (contactin associated protein 2)
- FOXP2 (forkhead box P2)
- GJB2 (gap junction protein beta 2)
- HTR2A (5-hydroxytryptamine receptor 2A)
- MAPT (microtubule associated protein tau)
- PRNP (prion protein (Kanno blood group))

Gene list: Elective mutism
